upper respiratory tract epithelium
Mus musculus, Alliance of Genome Resources curated wild-type expression

Identifier: EMAPA:35894
Parent terms: is a respiratory tract epithelium; part of upper respiratory tract
Child terms with annotated genes: nasopharynx epithelium (37)
Aspect: anatomical structure

Genes expressed here (1):
- Dnal1 (dynein, axonemal, light chain 1): (TS28, RNA in situ) PMID:15845866

Further genes annotated to more specific terms (37):
- 1700024G13Rik (RIKEN cDNA 1700024G13 gene)
- Atp1a1 (ATPase, Na+/K+ transporting, alpha 1 polypeptide)
- Atxn3 (ataxin 3)
- Cdh1 (cadherin 1)
- Cfap144 (cilia and flagella associated protein 144)
- Cfap157 (cilia and flagella associated protein 157)
- Dnaaf1 (dynein, axonemal assembly factor 1)
- Drc1 (dynein regulatory complex subunit 1)
- Eya2 (EYA transcriptional coactivator and phosphatase 2)
- Hes1 (hes family bHLH transcription factor 1)
- Hip1r (huntingtin interacting protein 1 related)
- Iqcg (IQ motif containing G)
- Kbtbd11 (kelch repeat and BTB (POZ) domain containing 11)
- Kcnj13 (potassium inwardly-rectifying channel, subfamily J, member 13)
- Kcnj15 (potassium inwardly-rectifying channel, subfamily J, member 15)
- Krt14 (keratin 14)
- Krt5 (keratin 5)
- Lmna (lamin A)
- Ltf (lactotransferrin)
- Muc5ac (mucin 5, subtypes A and C, tracheobronchial/gastric)
- Nme5 (NME/NM23 family member 5)
- Notch1 (notch 1)
- Npnt (nephronectin)
- Pidd1 (p53 induced death domain protein 1)
- Pitx1 (paired-like homeodomain transcription factor 1)
- Prickle2 (prickle planar cell polarity protein 2)
- Prr15 (proline rich 15)
- Ptpn23 (protein tyrosine phosphatase, non-receptor type 23)
- Saxo2 (stabilizer of axonemal microtubules 2)
- Sdc1 (syndecan 1)
- Sp4 (trans-acting transcription factor 4)
- Spaca9 (sperm acrosome associated 9)
- Tgfbr2 (transforming growth factor, beta receptor II)
- Tppp3 (tubulin polymerization-promoting protein family member 3)
- Vangl1 (VANGL planar cell polarity 1)
- Vangl2 (VANGL planar cell polarity 2)
- Wnt10a (WNT family member 10A)
